# ZNF559 (zinc finger protein 559)

Organism: Homo sapiens
Source: ChEA3 tissue library, adipose
Content: genes co-expressed with the factor in samples of this tissue

Co-expressed genes (300):
BCLAF3, KCNMB3, CCP110, ZFP62, PON3, LRRTM2, ESCO1, TPRXL, ZNF101, ZNF257, ERI2, RFFL, SLC18A2, LILRA5, ZNF99, CTD-3006G17.2, ANKUB1, CTD-3105H18.18, AHSP, XXBAC-B562F10.11, TRPV3, ZNF80, TEKT3, RSBN1L, PIGFP2,
NAIP, MARF1, OR4K8P, RP11-420K14.9, PRPF38AP2, MYO3A, EIF1P3, IFITM5, HNRNPA1P4, RP11-87C12.2, POC5, RP11-480I12.9, ACTBP8, FRG1EP, DNAJC2, EPHA10, CH17-184J24.1, STON2, ANXA2P2, LATS1, VWA5B2, MAFA, HRNR, RP11-20I23.1, OR5BK1P,
AMT, RP11-47I22.4, CENPC, ATG12, VPS26C, SOX6, MTX3, RHEX, PKD1L1, SNORC, PLPPR3, ZNF248, RP11-603J24.9, FTH1P10, RPS6KA3, BBS9, MMAA, SAMD5, ARMH3, BRD7P2, RBM14-RBM4, PCDHB5, IFT172, KRT8P12, UBE2Q2P2,
SEPTIN1, MAN1A2, TPD52, RUBCNL, RP11-561B11.2, MYCL, ICE2, UBN2, CPQ, KLHL2, RP4-791C19.1, CYB5R2, RPP14, VPS8, ASPHD2, TAF5, RBM27, PHF14, N4BP2L2, SLC18B1, CREBRF, BLOC1S3, ZMYM2, ARHGAP25, MYO6,
ZNF329, FLT3LG, VCPIP1, STAP2, H4C9, AFF2, PPIP5K2, GMCL1, SMC6, PKN2, PLD1, OLR1, WDR89, PHF8, TTC21A, TLK1, ZBTB48, ZNF430, RSRC2, PPM1A, SPTBN4, TBC1D15, PTPN21, STIL, TOR1B,
SLC37A3, CDH12, MAP3K12, JAK2, TANK, VPS4B, FRYL, MXD3, GPBP1L1, SREK1, MBNL3, RCOR2, BSDC1, LBX2, PHACTR1, SHPRH, ITPRID2, AOC4P, TYW3, RIOK2, RP11-307A17.2, LEPROTL1, DTYMK, TAOK3, RBMS3,
ANKZF1, ZFC3H1, BRD9, TFDP2, ARNT, NOVA2, PHKB, SCNN1A, OSBPL7, RORA, ZNF148, BBS2, RNF121, ETNK1, SLC16A10, BMP2K, TTC14, GNPDA2, SYTL4, ASXL2, TMEM209, PCDHA4, NHLRC3, DIP2A, KIAA1614,
PRP4K, SBK1, ZEB2, ZNF224, NBPF11, PCGF5, PTRH2, ZNF736, ANGEL2, IL16, DISP2, NCOA1, AGGF1, ZNF441, ANKRD12, ZMYM6, ZSWIM9, FAM120C, CEP126, WDR11, NOSTRIN, PHC3, AHCTF1, CDYL, FGFR1OP2,
FPR2, NR1D2, ATF6, ARIH2, SOS2, NADK2, SLC10A5, PEX39, ABCA10, AGO3, ZNF662, OGA, FRA10AC1, TMEM192, PDE3A, KANSL1L, TICAM2, TENT2, SIRT1, MBTD1, THUMPD1, ZCCHC2, FXR1, GTF3C3, CCDC186,
ZDHHC21, ZNF445, CEP162, PDZRN3, CREBZF, ITGA6, NCK1, SLC25A36, NCOA2, MARCHF8, ZFP14, KLHDC1, ABCA5, SENP6, ZNF621, ZNF532, DDHD2, CCDC191, ZNF37BP, ZNF280D, PTPRE, ZNF680, FCMR, PPP4R3A, ELK4,
SCAF11, ARPP19, ARHGAP29, CAPS2, GOLGA4, GTF2IP20, ZNF431, TENM1, DSC2, ECPAS, POLI, XRN1, SENP7, EFCAB14, ZNF780A, CAST, CFLAR, RBM26, TP53INP1, NAPG, MARCHF6, CEP112, ZNF292, AFDN, NEGR1,
DNM3, TRMT10B, MAST3, EFCAB13, ZNF638, IL17RA, ZNF326, ZNF33A, MYSM1, AGPS, MS4A6A, CHD9, PKP4, LARP7, SGK3, PGPEP1, ZNF700, TMCC2, EBF1, ZBTB44, ZNF789, ITGA1, TMTC1, PTPRB, PGS1
